Organism: Mus musculus
Source: Mouse Genome Informatics, Mammalian Phenotype annotations of single-gene genotypes

Genes whose perturbation gives this phenotype (24):
- Zap70 (zeta-chain (TCR) associated protein kinase): Zap70<m5Btlr>/Zap70<m5Btlr>; Zap70<m6Btlr>/Zap70<m6Btlr>
- Dclre1c (DNA cross-link repair 1C): Dclre1c<m3Btlr>/Dclre1c<m3Btlr>
- Stk4 (serine/threonine kinase 4): Stk4<m2Btlr>/Stk4<m2Btlr>; Stk4<m5Btlr>/Stk4<m5Btlr>
- Ikzf1 (IKAROS family zinc finger 1): Ikzf1<m1Btlr>/Ikzf1<m1Btlr>; Ikzf1<m2Btlr>/Ikzf1<m2Btlr>
- Bcl3 (B cell leukemia/lymphoma 3): Bcl3<m1Btlr>/Bcl3<m1Btlr>
- Themis (thymocyte selection associated): Themis<m3Btlr>/Themis<m3Btlr>; Themis<m5Btlr>/Themis<m5Btlr>
- Lmbr1l (limb region 1 like): Lmbr1l<m2Btlr>/Lmbr1l<m2Btlr>
- Itk (IL2 inducible T cell kinase): Itk<m2Btlr>/Itk<m2Btlr>
- Rasgrp1 (RAS guanyl releasing protein 1): Rasgrp1<m2Btlr>/Rasgrp1<m2Btlr>
- Pi4ka (phosphatidylinositol 4-kinase alpha): Pi4ka<m2Btlr>/Pi4ka<m2Btlr>
- Dock2 (dedicator of cyto-kinesis 2): Dock2<m11Btlr>/Dock2<m11Btlr>
- Tg (thyroglobulin): Tg<m4Btlr>/Tg<m4Btlr>; Tg<M5Btlr>/Tg<M5Btlr>
- Vav1 (vav guanine nucleotide exchange factor 1): Vav1<m1Btlr>/Vav1<m1Btlr>; Vav1<M4Btlr>/Vav1<M4Btlr>
- Dock8 (dedicator of cytokinesis 8): Dock8<m4Btlr>/Dock8<m4Btlr>
- Atm (ataxia telangiectasia mutated): Atm<m6Btlr>/Atm<m6Btlr>
- Rac2 (Rac family small GTPase 2): Rac2<M4Btlr>/Rac2<M4Btlr>
- Trp53bp1 (transformation related protein 53 binding protein 1): Trp53bp1<m2Btlr>/Trp53bp1<m2Btlr>
- Prkdc (protein kinase, DNA activated, catalytic polypeptide): Prkdc<m12Btlr>/Prkdc<m12Btlr>; Prkdc<m18Btlr>/Prkdc<m18Btlr>; Prkdc<m19Btlr>/Prkdc<m19Btlr>
- Diaph1 (diaphanous related formin 1): Diaph1<m3Btlr>/Diaph1<m3Btlr>; Diaph1<M1Btlr>/Diaph1<M1Btlr>; Diaph1<M1Btlr>/Diaph1<+>
- Ppp3cb (protein phosphatase 3, catalytic subunit, beta isoform): Ppp3cb<M3Btlr>/Ppp3cb<M3Btlr>; Ppp3cb<M3Btlr>/Ppp3cb<+>
- Ctsl (cathepsin L): Ctsl<m1Btlr>/Ctsl<m1Btlr>
- Fas (Fas cell surface death receptor): Fas<m2Btlr>/Fas<m2Btlr>
- Ptprc (protein tyrosine phosphatase receptor type C): Ptprc<m7Btlr>/Ptprc<m7Btlr>
- Pnp (purine-nucleoside phosphorylase): Pnp<m2Btlr>/Pnp<m2Btlr>

Phenotype: increased central memory CD4-positive, alpha-beta T cell number
increased number of CD4-positive, alpha-beta memory T cells with the phenotype CCR7-positive, CD127-positive, CD45RO-positive, and CD25-negative
Identifier: MP:0010841
Synonyms: increased central CD4-positive, alpha-beta memory T cell number; increased central CD4-positive, alpha-beta memory T lymphocyte number; increased central CD4-positive, alpha-beta memory T-cell number; increased central CD4-positive, alpha-beta memory T-lymphocyte number; increased central memory CD4-positive, alpha-beta T lymphocyte number; increased central memory CD4-positive, alpha-beta T-cell number
Parent terms: is a increased CD4-positive, alpha-beta memory T cell number; is a abnormal central memory CD4-positive, alpha-beta T cell morphology; is a abnormal central memory CD4-positive, alpha-beta T cell number
